Organism: Homo sapiens
Source: GTRD 20.06 (part 14 of 18)
Method: at least one ChIP-seq meta-cluster of the factor in the promoter, -1000 to +100 bp from the transcription start site

Bound genes, continued:
SNORA73A, USP54, ENSG00000241057, DFFB, AC005674.2, AC016831.1, MIR4659A, ENSG00000226860, SERTAD1, COPZ1, ENSG00000213297, GRM5-AS1, SNRPB, DENRP4, ENSG00000266479, PANK3P1, RBM3, ENSG00000246877, OR5BN1P, GABPB1, RFTN2, KCNIP2-AS1, PGAM1, AC004943.3, ENSG00000133961,
TMEM132E, BHMT, ZMIZ1, ENSG00000269921, AC022916.1, ENSG00000260219, CCER1, MYO16-AS1, SLC39A5, SPMIP7, NDUFAF4, LOC124902723, ENSG00000258802, ENSG00000236216, AC079466.2, ENSG00000248231, RNU6-92P, SERAC1, ENSG00000185960, ZDHHC9, ENSG00000271307, SYNJ1, PTGER1, LOC100287808, LOC101928965,
HNRNPC, KATNA1, RNU7-103P, AL158151.4, DAO, FUS, AL138916.1, PRR5L, SLC29A1, CR559946.1, AC122688.2, MKRN7P, ENSG00000268991, RNU6-407P, POLDIP2, MIR4477B, SPAG8, TINCR, BHLHE40, ENSG00000229120, ENSG00000260430, LINC01177, ZFP91, ENSG00000225807, LOC100420114,
LINC02257, RPL7P35, BMPR1B, PPATP1, FGFR3P6, FSTL5-AS1, ENSG00000281855, RNA5SP399, ENSG00000176812, IL12A, FIBIN, SNORD96A, ENSG00000267322, SLC22A25, ENSG00000212397, ENO4, SP2, LINC02268, ENSG00000236540, BBS4, ENSG00000223589, AC093297.2, RPS16P8, AP001999.1, LOC101928532,
AC087286.4, AL445123.1, RLN1, LOC100128052, SLC16A9, ZNF418, ENSG00000225216, ZBED3-AS1, COX6A1, ENSG00000282975, ENSG00000214121, ATOH1, ST8SIA1, SLC3A2, FAM107B, ENSG00000235491, AC020922.4, MIR16-2, LOC105371597, ENSG00000272269, LINC00533, AC020659.2, STX1A, ENSG00000271002, COLEC12,
AC005828.4, RHOXF1P2, MYO9A, LINC01162, INSYN2A, RNU6-1037P, MTUS1, CTSL3P, AC005244.2, PKNOX2, TCFL5, PDK3, ENSG00000224235, ENSG00000261056, ENSG00000229345, ENSG00000241478, ENSG00000227840, MIR25, RNU7-175P, RNU6ATAC, HYAL3, AC007563.1, AL450270.1, TMEM86B, MIR617,
UBXN7-AS1, SUV39H2, ITGA1, RPS15P1, LOC124904890, AJAP1, ZSCAN5A-AS1, VDAC2, Z98752.1, ENSG00000226024, ENSG00000279364, ENSG00000272562, ENSG00000222460, CD101, DNAH1, UBXN2B, GAS6, SRSF8CP, KIF7, ENSG00000213160, RNU6-481P, RPS19BP1, BBOX1, ENSG00000278526, ENSG00000239524,
AP000146.1, DIS3L-AS1, ENSG00000255136, ZNF638, C6orf52, CBR1, TRBJ2-4, AC103591.3, AL442067.1, LCTL, EMBP1, FAM171B, AP001107.4, BTN3A3, OR8Q1P, ENSG00000223768, EPHA2, ENSG00000283467, SIGLEC10, LINC02741, LINC03066, MTND2P20, ENSG00000231424, Z98752.4, AL360169.2,
TMED10, AC034238.2, ENSG00000280554, NMI, SLC5A4P1, AC011503.2, RNF139, ENSG00000279149, CBLN2, KLHDC3, OR4C9P, ENSG00000229715, PLCXD3, PBLD, AC016550.2, GMPR, ENSG00000235013, TMEM218, VPS29, HYMAI, MIR5000, CDH15, KTI12, MB, ENSG00000267648,
LINC01682, LOC105374593, KCNMB2, NICN1, RNU6ATAC22P, AL591767.1, RPS15, ZNF711, COL11A1, AC034102.4, ENSG00000225053, LINC01266, RNU6-21P, LINC01087, ECH1, NTMT1, FASTKD2, CDKL1, FTCD, NAT1, CRABP1, RPL31P4, RN7SKP114, SNHG33, RDM1,
MIR4323, LINC01969, AC105415.1, NAT14, MIR200A, WWC2-AS1, EEF1A1P20, RN7SL483P, CARD9, TRBV16, MIR5696, GBP2, SCARNA18B, HBB, TRDJ4, CCT2, INPP5F, RPS2P13, AFG3L1P, AL513185.1, SYDE2, AGA, LOC105369308, PLEKHG4, ATP6V0E2,
LGALS16, AP001434.1, AC016542.1, LOC100420899, TRPV2, SHROOM1, TRAJ14, ENSG00000229401, BRD7, NAPG, PWWP3B, MIR1471, ENSG00000225969, ENSG00000282774, NBPF25P, RPL26P10, ME3, FP325332.1, ENSG00000266844, TXNL1P1, FBXO47, ENSG00000251636, DEFA8P, CALHM3, AC093249.2,
AC114271.1, AL137060.3, ENSG00000257808, ENSG00000232646, ENSG00000275589, AC008753.2, ENSG00000235494, CDC16, MIR4708, AC095032.2, PIP, CP, OR2T1, ENSG00000219666, RN7SKP196, ENSG00000236456, RNU6-697P, RPL31P28, ZNF451, C16orf95, ETFA, GTPBP2, TMX2-CTNND1, SRSF8, AP003718.1,
AC018648.1, RBM5, ENSG00000224207, ADAM12, ENSG00000214823, RN7SKP281, MIR6507, AC092138.2, MED28P2, RFX2, ENSG00000235021, CLDN15, LOC124902596, LOC124900481, ENSG00000270977, PAK2, AP000722.1, ENSG00000231471, CHRM2, TRBV4-1, ENSG00000232903, LUADT1, HRH2, RPL9P20, KISS1,
ADAM29, ENSG00000217631, ENSG00000266933, SLC25A23, USP16, SUGT1P4-STRA6LP, RN7SL856P, SNORD88A, AP003064.2, COPS8-DT, LETMD1, ENSG00000215237, ENSG00000225385, MARCHF10, TLE1-DT, ENSG00000255489, RMST, GNGT2, ALG9, STEAP2, AP1B1, WDR77, TBX1, ENSG00000213332, ENSG00000262831,
DOCK7-DT, ENSG00000276892, PPIL2, POGK, FZD2, LINC02064, UACA, ENSG00000233366, RCN1, AC115619.1, DPH2, RN7SL342P, DDX27, MTHFD1, AC006974.2, ENSG00000232480, SETD3, DYNC1LI1, ZDHHC11, ENSG00000279559, ENSG00000241143, LINC02556, LINC01822, AL121829.2, LINC01778,
ENSG00000259867, ENSG00000254328, RNU6-1297P, ENSG00000250721, TXNRD3NB, MEIOC, COMMD3, PURG, NKX2-5, RNU6-531P, AGAP5, ENSG00000267239, ENSG00000269590, MIR5704, LOC100419058, TMEM271, PAK6-AS1, ENSG00000229081, ENSG00000267980, ENSG00000213137, RNU2-18P, RPL9, AL590723.1, TLCD4-RWDD3, OR8K1,
ENSG00000279227, AC093702.1, RN7SL737P, TSPAN3, RPL10P16, LINGO2, BTBD10, AC005523.1, EREG, CUX2, RNU4ATAC3P, ENSG00000279613, LOC124904048, IGHV3-43, RNU6-33P, PKMYT1, ENSG00000243695, AL358334.3, TSSK4, AC026401.2, PAN3, LOC124904332, TRAJ47, LINC02002, RNU6-540P,
CFAP54, AC005355.1, LINC02965, CCDC183, ENSG00000215802, GIGYF1, SSR3, ATP5F1C, GXYLT1, ENSG00000280132, BTRC, GPR21, ENSG00000249819, ENSG00000237170, ENSG00000230879, KCNC4-DT, IGHV3-53, ENSG00000277469, NUDCD2, CCDC137P2, ENSG00000260971, ENSG00000279835, FIP1L1, AL392172.1, AC018511.1,
MIR1255B1, STXBP5-AS1, LSM6, UNC13A, SPON2, SMIM32, FAM153A, RN7SL162P, REPIN1, TMEM212, UTP3, ENSG00000203706, RPL21P4, AC090220.1, LOC124900372, TM9SF4, ENSG00000279985, ENSG00000255992, C1orf141, RPL34P8, MIR4773-1, IPO13, RNA5SP391, AL358072.1, SAP30L-AS1,
ZNF177, ZNF732, ATP5F1E, NFIA-AS1, SDF4, GPRIN2, DERL1, CCDC183-AS1, HUNK, MIR6129, AC016229.1, IPO11, OR4D8P, RNU6-1160P, LARGE2, LOC124900212, RPL17P45, MACROD1, BRD2, RPSAP17, ENSG00000226703, FLT1, ENSG00000234489, LINC03057, MIMS1,
MPV17L2, SNX30-DT, CCDC91, AP001429.1, RPS27AP15, ENSG00000279391, RN7SL141P, LOC154449, ENSG00000249345, C1QTNF3, ATP5PBP4, UBXN4, AC136475.2, ZDHHC4, RN7SL738P, ACTL9, PXK, AC010542.4, OR13D1, AC068790.6, ENSG00000233109, ENSG00000230482, GBX2, AL031432.3, RPS2P49,
FBXO42, AC074032.1, AL365204.2, ENSG00000256633, AL603756.1, ENSG00000203321, LINC01191, MIR676, LOC100130587, ENSG00000235064, RNU6-212P, RNF13, AC090692.1, MAP9, GUSBP11, ST7L, ENSG00000267775, RAB40A, ENSG00000255141, KRR1, ZNF547, DDHD2, PKIA-AS1, ERCC6L, ILF2,
LOC100422587, FP565171.1, RNU6-416P, LINC02594, SNORD41, ENSG00000253884, ENSG00000269998, ENSG00000229596, GPR65, ENSG00000230731, PI15, RNU6-1334P, LOC107985020, SRPK2, GTF2A1-AS1, CYP3A5, DPY19L2P5, SPECC1L-ADORA2A, FAM111B, RNU6-776P, CLCN3, H3P30, TMEM242, LINC01950, RNA5SP91,
H3P33, ENSG00000271894, RN7SKP248, KCNC4, LINC01554, MAHAC, LAMP2, ENSG00000267170, HCN3, LOC105370993, ENSG00000259338, AC109471.1, ENSG00000224988, ENSG00000254190, SP110, PCNX4-DT, ELL3, LOC124902337, SNCAIP, AQP10, AC118553.1, IGHV3-33-2, PRR14, ENSG00000257342, RNU4-50P,
AL359881.2, TFAM, ENSG00000283189, ENSG00000237418, ENSG00000206549, TAB2-AS1, ENSG00000244676, FBXO9, AC091979.2, EEFSEC, Telomerase-vert, PLAGL2, PLSCR4, LUCAT1, ENSG00000235150, MRPS31P5, RNF151, NKTR, RAC2, BCAP31, RNU6-1061P, CLTB, MEX3B, ENSG00000236603, RPS12P6,
ENSG00000255161, ENSG00000225125, LINC00616, MIR30D, ENSG00000229922, ENSG00000267292, ZNF473CR, AC078777.1, MIR4746, HLX, LOC105370969, DDX18P1, DRG2, FLYWCH1, OTUD6B-AS1, DNAJB6P1, LINC00229, AHSG, LINC02774, LINC00561, RNF216, LINC00261, RNA5SP187, MUC6, WDR82,
NDUFB4, LINC01520, MIR663B, PLEKHH1, MEGF6, MIR1260A, KCNJ16, LOC124904721, AL500522.1, ENSG00000276431, RAI2, RN7SL762P, PEX3, AC015909.4, ENSG00000263884, PCDHB13, HSD17B1, LOC105378933, AL669970.2, RPL21P112, ENSG00000225552, LOC105372058, RNU6-1205P, AC136475.7, AP001180.4,
AL513412.1, ENSG00000255193, TTC32, HS3ST5, AL078599.2, CES5A, AKR1C7P, PPT2, MARK2P18, RTN4RL1, PSG8, ENSG00000229358, RNU6-270P, APOBEC3H, AC011445.1, H6PD, XIAP, OR52K3P, PIGX, EIF4G2, LPAR6, DLX5, DEPDC7, CCL15, ENSG00000249844,
ACE2-DT, LRRC25, RHOBTB2, AC017083.2, ENSG00000223117, C2orf76, UBL3, AL591721.1, AP002840.1, SLITRK1, SLC10A6, ENSG00000214286, GOLGA4-AS1, RNA5SP319, FAM43B, ENSG00000233737, OR2W4P, ENSG00000217314, ENSG00000271264, H2BC12, RPL31P9, RPL35AP30, AKR7A2, ENSG00000268614, STIM1-AS1,
ENSG00000251605, MFN1, DPYD-AS2, LINC03007, SNORD14, STARD7, ENSG00000231070, ENSG00000279283, AC131934.1, NUDCD1, YPEL3-DT, CFL1, RNA5SP403, MIR526A2, CNTNAP4, GSS, RIC8B, ENSG00000263682, CACNA1B-AS2, PENK, MFSD8, RN7SL362P, LINC00654, MTATP6P11, CDH4,
ENSG00000231947, LOC100129344, HNRNPA3P11, ENSG00000186184, ENSG00000233509, AC005332.1, HCP5, ENSG00000279859, HCK, USP32, LAMA5-AS1, SNORD12C, AC026786.2, ENSG00000259592, SCYL1, GFM1, VAV1, FAM66C, ENSG00000233858, CXCL11, CTF2P, AP002340.1, AC018521.2, LGI1, ENSG00000234775,
COMMD9, ZNF471, C17orf58, MMP7, SERPINA10, ENSG00000226142, LOC124900227, OR1D2, ENSG00000255835, AC139720.2, AC004870.4, AC005021.1, AP001330.4, ARHGAP32, HDAC7, NUDT16L1, CAPS2, AC008652.1, HSD3B1, RNU4-87P, RPL37P14, RAPGEF1, SMN2, RNU6-378P, ENSG00000254906,
LINC02371, AC018946.1, EGR4, AC117462.1, BCL7C, EIF2AK1, ENSG00000226500, LHFPL3, AC012157.2, EI24P6, ELMO2, RAC1, ENSG00000272273, MARK3P1, AC005332.5, ENSG00000255958, GPRC5D-AS1, ENSG00000234692, MECOM-AS1, BDKRB1, ENSG00000241990, MIR4728, ENSG00000240063, NTNG2, PRLHR,
RN7SL173P, AL138812.1, FALEC, RN7SL771P, ENSG00000198211, ENSG00000272057, ENSG00000256282, CTSA, ENSG00000228589, AP005137.2, TESC, MIR520F, SNTG2, AL355472.3, ENSG00000270533, GDA, SS18L1, LOC124906340, KRT6C, DOK4, AC004233.2, RNU4-84P, BST1, ENSG00000268864, IRAG1,
PKN3, AC117490.2, ZNF454, VPS9D1-AS1, CCDC125, LOC100129135, ENSG00000258352, ENSG00000230046, ENSG00000254555, ENSG00000229970, WDR48, BCAR1, RNY4P3, LOC105371735, CXCL8, KLHL18, LDOC1, NDUFS8, ENSG00000238173, ICOS, AC025754.1, IL21R, ENSG00000259467, DDX20P1, SLC10A4,
ENSG00000202249, ENSG00000280093, MTIF2, RN7SKP212, PDXDC1, NELL1, SNORA73B, AL583722.1, NDUFB4P3, ENSG00000233494, STXBP5, ENSG00000270822, RINL, ZNF16, VAX2, AC006058.3, ZNF579, OR10T2, HM13-IT1, CSDE1, ENSG00000256615, GABRA6, MIR7973-1, CYFIP2, LMX1A,
RPS17P6, H4C4, SLC22A12, ENSG00000259630, ZFP42, DNAJC4, ENSG00000100101, QDPR, AC078880.3, ENSG00000267112, SLAMF6, RNU5F-1, LOC105373223, KRT80, H3C13, ENSG00000250756, LINC02090, TPTE, LOC124904542, MIR3912, RNU6-219P, OLAH, COL4A2-AS1, AP005131.2, ENSG00000229013,
MIR8084, PNN, ENSG00000277108, ENSG00000261420, CSF3R, ENSG00000238108, RNU6-220P, ENSG00000255966, GLUD1P3, AC114803.1, AC010729.2, EFR3B, CFTR, UBXN11, GOLPH3, ENSG00000230521, ENSG00000275361, ENSG00000234706, MIR3672, NUDT13, ENSG00000224647, LINC02454, LINC02499, RERGL, LOC107984195,
ALKBH1, DBNDD2, BAG1, ENSG00000275054, AC007907.1, SLC4A4, AP3M2, LINC01805, R3HDML, AC002347.2, ANGPTL6, TBC1D8, ENSG00000225904, ENSG00000259953, LOC101927293, RNU7-137P, ENSG00000254061, AL133163.3, DYDC2, RN7SL390P, MIR7156, SOX21-AS1, AL359715.1, ELN, RNY3,
AL031779.1, EGF, AC010776.3, MYCBP2, DUS3L, KIF3B, LINC01082, ENSG00000236208, ENSG00000229334, DGCR5-1, ENSG00000257906, RIC3, LINC00628, TUBB4BP6, LINC00310, C1orf52, ENSG00000224403, MIR4999, AL022334.2, ENSG00000224172, ATP8B1-AS1, AF233439.2, MCCC1, ENSG00000256879, RPS3,
ENSG00000225675, ENSG00000256292, AC104237.1, GPRC6A, ENSG00000229220, GADD45G, PRKAG2-AS2, IRAG1-AS1, ZSCAN20, STEEP1, AC134312.4, ENSG00000276229, SACK1D, AC010511.1, PRB3, RPS2P47, MIR4511, RNU6-966P, AC016722.1, CTDSP2, ENSG00000254406, ENSG00000250942, ENSG00000273763, OR2J2, RN7SL616P,
EEF1DP5, ENSG00000256827, SH2D4B, AC104564.3, ENSG00000258381, JPH1, AC128709.1, MORF4L2, ENSG00000254855, RNU6-227P, CASC2, AC090617.1, ENSG00000256159, ENSG00000258777, ENSG00000228247, ENSG00000214886, MIR7978, MT1F, LINC00862, COMMD2, DPYD-AS1, ENSG00000261471, AC073655.1, DPEP1, AP005482.2,
PIEZO1P1, MIR3157, ENSG00000226432, MIR648, CALHM1, TAX1BP3, STXBP2, AC096564.2, PXDC1, FRS3, ENSG00000235286, TAS2R41, SRSF1, RAB34, YIPF1, UPF3A, AC104985.1, SLC22A23, DHCR24, ENSG00000279913, OR4K6P, TAB3, RPL31P22, RNU6-929P, RBM14-RBM4,
TMEM126B, PFKFB4, CTNND2, ENSG00000236681, AC096577.1, GLB1L3, LINC00680, RPL3P1, UTP25, AC026719.1, LAIR2, DEFB129, MRPL22P1, MSMB, PHC1, OVOS2P, FAM53B, AC093459.1, SNORD115-8, SLC1A4, RPL24P9, ZNF880, RPL6P12, ENSG00000224027, RTBDN-AS1,
ENSG00000251298, NUDT18, DNAL1, ENSG00000279704, REG1A, CCDC7, ENSG00000189372, DPYSL5, DEUP1, ENSG00000225259, CFAP68, ENSG00000233028, SHISAL2A, RN7SKP299, MIR5188, DCP1A, OR4A2P, RIGI, MS4A3, RPL32P22, PPP1R21, DOCK4, ABCA13, SLC22A20P, LGR6,
OR9R1P, POMGNT2, MRGPRX11P, LOC101927769, STAG1-DT, AC009097.4, TEX19, EOLA2, SLC4A2, TRIM52, FOXJ1, ENSG00000257604, H2AC13, TCF21, FLJ46284, ENSG00000277486, ENSG00000220908, ENSG00000229815, ENSG00000235554, DUSP16, MIR2054, FLG2, ENSG00000273997, AC025183.3, LOC100128210,
PSMB3, ZFX-AS1, ENSG00000251520, SLC35F1, NEFMP1, AC018690.1, ENSG00000227110, ENSG00000261559, RNU7-49P, AL357078.1, RNA5SP248, EME1, DUX4L18, ENSG00000255371, PATZ1, LINC02554, AC008703.1, SYNPO2, AC023813.3, LOC101927845, ENSG00000268361, PCYT1B, TPCN2, ATG2B, RN7SKP231,
DEPDC1-AS1, RNF39, ENSG00000256083, BOLA1, ENSG00000251209, AC005323.1, SNAPIN, ITGB8-AS1, OR7E83P, LINC01360, CIBAR1, SAMD11P1, AC015923.1, RN7SL479P, ENSG00000254973, RNU6-205P, AP002336.1, PKD1P6-NPIPP1, SLC44A3-AS1, ENSG00000196933, MIR8064, IRF5, ENSG00000234232, AL135936.1, RPL37AP6,
MIR142HG, STRC, MT-TW, LOC100129078, ATP2A3, SLC39A9, ENSG00000226461, OR51G2, HES3, ENSG00000114374, PCDHGB3, ENSG00000213344, AC018742.1, SNN, ENSG00000234644, LOC124900399, ENSG00000273167, ERMP1, ENSG00000233272, MIR548AD, AC110491.1, AMH, AC010319.3, HNF1B, RNU6-539P,
KLHDC9, HSD17B3, ENSG00000257953, CETN1, BDH1, ENSG00000258917, PGAP6, ENSG00000205018, CYP17A1-AS1, PNMA8C, CEP104, ENSG00000231622, ENSG00000225234, RNU6-706P, MIR410, GNB2, PSENEN, ENSG00000232114, RSPH6A, AC099542.2, SFXN5, LINC01327, AC121338.2, CXXC4, SMPDL3A,
HSP90AB1, CAPN11, ENSG00000243347, ANKS1A, HNRNPMP1, LRRTM2, ENSG00000256837, ENSG00000225422, IGHVIII-5-2, ENSG00000271395, ENSG00000214132, ZNF503-AS1, TBC1D14, PON2, TMEM179B, KC877392.1, ENSG00000256098, ENSG00000228751, ENSG00000260943, LOC124901449, GHR, DDIT4-AS1, RPL21P122, RNA5SP283, ENSG00000213060,
AC010641.1, AC092119.2, PSMD14-DT, MIR3924, DDX54, ENSG00000275647, LOC124900220, AC068446.2, MOSPD3, ENSG00000271173, CEMIP2, PCDHB1-AS1, TFEC, ENSG00000256984, UBE2D1, RNU6-678P, ENSG00000280099, LOC124906339, GLRA1, AC008555.1, SEMA6B, TRIM59-IFT80, ENSG00000229088, ENSG00000203497, HIC1,
TAAR3P, ENTPD1-AS1, ENSG00000250231, RBAK-RBAKDN, ENSG00000255073, AC008164.1, ENSG00000277465, GCNT2P1, PHKA1, CMTR1, ENSG00000279269, RNU6-563P, AL355075.4, RO60, ZNRF1, AL359979.1, AL132857.1, ENSG00000267268, COX14, ENSG00000258965, VIP, KRTAP4-11, AC097382.1, RN7SKP236, HNRNPA1P45,
IGHVIII-82, ENSG00000249947, HRH3, AL354892.2, MIR3137, ENSG00000280219, XKR3, KCNK7, ENSG00000223815, ADPRM, LINS1, OR5AN1, ENSG00000249746, RPS7P7, ZNF600, ENSG00000269025, DNAJB7, BORCS8, ESAM-AS1, PTPN9, EML3, PRELID1P1, ENSG00000270775, SYNPO2L-AS1, RNVU1-27,
UGT1A12P, CLEC20A, CCT6P1, PPFIBP1, ZNF578, ENSG00000230156, TUT4, NOXO1, ENSG00000237646, ENSG00000276294, KLHDC7A, LOC105375875, KIF2B, MIR548D2, TSTD2, KHDRBS2, ENSG00000239995, RN7SKP99, CBLIF, AL009181.1, TIMM8B, KHDC4, OR5D14, METTL15, CCT3,
ENSG00000263293, ENSG00000267751, ENSG00000230474, TRIM44, RPL36P6, ENSG00000234784, MRPL48, ENSG00000279982, GJB2, SNRPBP1, AC004080.2, ENSG00000278886, OR4A9P, EFCAB8, TRBV23OR9-2, ENSG00000269373, CASC11, ENSG00000259747, CFAP43, ENSG00000234568, ENSG00000249406, EIF2B1, AC010082.1, ENSG00000242198, MIR3134,
LRRC74B, HBD, LINC00373, CLDN17, PTTG1IP2, RPL34P1, MAPK8, FSAF1, TBL2, SNORD26, GLIPR1, ZFP69B, RNA5SP63, IL32, LINC01978, AC009276.1, YTHDF1P1, HTR1B, ZFY, ENSG00000241767, CACNB2, ZNF845, H2AC16, ENSG00000271714, ENSG00000248305,
TEX10, ENSG00000226570, OR52N3P, INIP, GSTT4, ENSG00000244717, ZIC4, AL355974.2, ENSG00000234177, FHIP1A-DT, POU2F2, ITGA11, ENSG00000275646, AC022535.1, RAB39A, MTND1P2, ENSG00000260899, GATA2, MEIS1, ENSG00000259047, TXNDC17, GPR88, ENSG00000249400, LINC01718, ENSG00000271727,
CTSG, C1orf53, AL160163.1, BAD, RN7SKP244, NRXN3, GJB6, FDPSP8, DARS2, RNU4-54P, MIR449C, ZNF407-AS1, ENSG00000259106, EP300, ENSG00000223880, MLF1-DT, GAS1, NUBP2, ENSG00000259215, ACSL1, RNU6-608P, POLK, DCTN5, CLEC7A, TESMIN,
ENSG00000219280, RBM8A, AC011998.3, TPST1, OBSCN-AS1, POT1, AL049539.1, LINC01413, AC097713.1, AC139491.3, CCDC28A, CEP72, OXGR1, ARL2-SNX15, SLC2A14, KCNJ4, C1orf146, RGPD2, CENPO, CCN4, BRCA1, TWIST1, LOC100419046, TMIE, CDK10,
ENSG00000267858, AC021483.2, ENSG00000261084, B3GNT8, ENSG00000251108, BBOF1, BTBD1, ENSG00000267187, APOO, COX8C, HDGFL2, ENSG00000224946, MIR3972, AP003049.2, CYP11B1, XIAPP1, CHPF, AC008885.2, MBNL1, ENSG00000255254, AC084117.1, SLC35A3, BAHCC1, AC097532.2, ENSG00000278939,
IGFALS, AL135902.2, AC009126.1, LRRC4B, CD244, AC018814.1, SORBS2, ENSG00000244321, PHEX-AS1, RPSAP64, ENSG00000258233, ZNF77, POU2F3, ATP5F1D, MATN4, ENSG00000270859, AC022395.1, AF131215.6, ADA2, ENSG00000279474, TRAPPC2L, BPNT1, ENSG00000279791, AC013356.4, SLC23A1,
HIST1H3C, ENSG00000257139, SLC37A4, AC023043.4, LOC124904381, CX3CL1, AGFG2, AC091965.1, CEP135, TSPAN33, AL365356.1, AL354936.1, STX7, AC243960.3, KANK1, RIPOR3-AS1, AC073323.1, ENSG00000265437, SNORA8, PRKX, CD5L, TMEM125, EEF1AKMT2, RNU6-1051P, RN7SL542P,
APOBEC3F, FXN, AL691403.2, DCTN2, AFG2B, ENSG00000230165, AL513190.1, AC087855.1, GFI1B, UTP23, PPM1K-DT, LINC00293, MIR4642, CREB5, RNU6-1284P, PPP1R15B, LIMS1, TRPM2, RN7SL706P, MAPDA, RPL17P13, ENSG00000267512, RNU2-63P, GCAWKR, ENSG00000268797,
SNORA63B, SPTB, ENSG00000272081, FLVCR2-AS1, ASB18, ENSG00000268804, ENSG00000230668, SCIMP, ADGRB2, TMEM128, FAM178B, ATP8A1, TEX13B, AC011471.2, NAV2-AS3, SNORA30B, AC000067.1, AL110504.1, CLCA1, DNAJB13, RPS7P9, ENSG00000259080, DPY19L2P3, PDCL3, TMEM92,
ENSG00000280317, RPL31P21, ENSG00000235035, OR1A1, ENSG00000272297, AL357052.1, ENSG00000262333, STRA8, ENSG00000250768, PTGES3L, DRD1, DSC2, SLC2A4RG, MBLAC1, SHOX2, ENSG00000257976, AL662844.4, TMED2, RUFY3, ENSG00000246263, AP001094.2, ZNF502, ZC2HC1B, ENSG00000237206, ENSG00000255109,
ATP6AP2, ENSG00000278791, AL035409.1, LINC02259, ACER3, OR5P2, EEF1A1P25, ENSG00000204121, AL450344.3, TAB2, TYK2, AL357375.1, ENSG00000255507, ENSG00000260664, RNU1-151P, ENSG00000204818, ENSG00000254367, AC084035.1, LOC124900441, WNT16, ENSG00000232212, DIPK1B, AL512274.1, RCN2, AC113391.2,
ENSG00000253483, AC090907.1, DOCK11P1, LOC101927557, VWA3A, FOXF1, ENSG00000249140, ASB15-AS1, STXBP4, IGHVIII-25-1, RNU4ATAC12P, CLLU1, RNU6-1318P, KLHL29, ENSG00000225898, RN7SKP235, AC090150.2, KLHL30, RN7SKP44, AC103879.1, MIGA2, CGB7, AC106821.1, SLC25A42, RN7SL610P,
TFG, FOXJ3, ST3GAL5, ABCD3, FOXH1, ENSG00000241255, KMT2C, LRRC58, AC008443.3, AL122023.1, ENSG00000228327, TTC23, RNA5SP425, TAS2R1, LOC390332, AC078820.1, LOC124902062, CA13, HSD17B7P2, LOC124900243, ENSG00000281937, ENSG00000274446, RNA5SP211, ENSG00000279337, B4GALNT2P1,
KLK8, RN7SL359P, ENSG00000234967, MAP4K1, ZNF844, AC011995.1, MCRIP2P2, MRPS28, PINCR, ENSG00000257179, ENSG00000248752, ENSG00000280311, SNX6, CYP2C8, NCKAP1L, RNU7-80P, SYNGAP1, MRPL42, MTND6P16, RPL5P16, ENSG00000274617, RNPEP, MAST3, AC254633.1, ATP6V0C,
ENSG00000236165, GPR137C, LINC02930, FREM2, RNA5SP291, SMYD4, C6orf47, RHOT2, H4C11, OR56A5, SEMA5B, XKR4, SIK2, ACTR5, LOC100133029, CNPPD1, ANKRA2, EDARADD, C3orf86P, ENSG00000259521, AFG3L2, IGHV3-62, SV2C, ENSG00000232706, ENSG00000267764,
AC104036.1, MAML1, SLC17A1, ENSG00000260669, PAQR7, ENSG00000213981, ENSG00000270258, ENSG00000249834, ENSG00000234590, AL929472.3, MBTPS1, MIR4446, AC021087.4, ADPRHL1, RNU6-95P, CCDC6, AMHR2, ENSG00000231113, AC098587.1, SLC25A34, UBOX5, MIR3174, OR5C1, LARP4B, S100A2,
AC110285.4, TBC1D22B, ENSG00000229325, ENSG00000261730, STK38, AIP, MT-TL2, RNU7-95P, RNU7-171P, ACSM4, AC018695.2, ENSG00000283251, AC073486.1, FAR1, ENSG00000253242, RPLP2, AL353612.1, MIR339, AC093627.3, AL049536.1, ENSG00000233575, ZNF214, ENSG00000227177, ENSG00000259838, ESAM,
SPPL2C, ENSG00000273536, SATB1, RNU6-392P, PJA2, ENSG00000270868, TMC6, XAF1, ENSG00000259464, SNHG32, RN7SKP11, MYNN, PKNOX1, SVIP, SYN3, RNU6-653P, RILP, MXRA5, LOC101060067, OR13C3, AL031123.2, IFT52, AC018450.1, ENSG00000258446, MIR4801,
AC018442.2, AC010327.5, NPM1P40, ENSG00000257225, RFNG, AL355001.2, LOC100507384, RNA5SP123, TK1, ENSG00000231160, ENSG00000196383, TMED8, ENSG00000249012, WNT7B, SLC6A6, FAM135B, AC010325.2, NRIP1, PEX13, NHS, ENSG00000239280, NIPSNAP3A, AIFM3, FRG1CP, FAM240A,
ENSG00000279083, HECTD1, MIR6077, NPAP1P6, RNA5SP71, TMEM132E-DT, MIR2113, ENSG00000258282, ENSG00000232104, PYCR3, AL031428.1, ENSG00000234699, TNFRSF10D, THY1, MTG2, ENSG00000223897, LINC02563, AP001626.1, LINC01914, AP003467.1, ALG5, ENSG00000248159, SYCE2, ENSG00000278897, ENSG00000232142,
DBN1, ENSG00000235058, DPT, AC091563.1, COPS4, ENSG00000281938, ENSG00000233183, SUGCT-AS1, OVCH1, LINC01501, DAPK1-IT1, NRG1, AC011632.2, MUCL3, RPS2P50, ENSG00000248493, FNDC4, DPPA3P10, RORA-AS2, HSD17B4, LOC105376805, ENSG00000257252, ENSG00000237360, RPL21P103, SYT17,
AL049840.5, CCDC40, RNU6ATAC29P, MIR3913-1, PPHLN1, LINC00383, ENSG00000253555, CARD8, MIR486-2, SCARA5, ZNF219, LGALS4, ALDH1L2, AC090983.1, ENSG00000279822, RNU6-1129P, LOC100420647, ENSG00000278319, RNA5SP29, AC073651.1, C7orf25, CCDC184, ENSG00000256721, ENSG00000279161, ENSG00000251066,
HCCS, ENSG00000250309, MIR924HG, ENSG00000236505, PRKG1-AS1, HOGA1, AL022323.5, COX7B, TNFRSF12A, SLC25A36, AC121764.2, ST7-OT4, ENSG00000217241, WBP11, LOC124902076, RNU6-65P, ENSG00000240002, RN7SL551P, ENSG00000227540, LINC01074, SUPV3L1, EGLN3, FOXJ2, ENSG00000270896, GPR37,
MECP2, FBXL3, ENSG00000196114, RNU6-263P, ASB2, AC008083.4, TMOD4, RNY1P5, ENSG00000264943, RPL13AP6, OBP2A, RPS17P2, MIR8057, AC092468.1, RNF128, ENSG00000279659, KCTD21, RNU4-45P, HMGB1P23, GMPS, DPP3, LOC124903852, LOC124900531, TAS2R12P, ENSG00000253968,
KMT5A, RNA5SP307, PRSS38, RNA5SP279, NCOA6, ENSG00000240050, RPL36AP41, ENSG00000223485, ENSG00000261235, PAAF1, FCHO2, ENSG00000257725, CYP39A1, RPL19P18, ENSG00000279066, ENSG00000234426, RPL5P1, ENSG00000272192, CFAP20DC-AS1, SFXN1, ENSG00000215110, RPLP0P8, LOC124901409, MIR3142, MIR5689HG,
PLPP5, NOS1, MIR4650-1, MIR4789, ANKRD10, LINC02674, BRI3, GET1P1, PPP1R10P1, ENSG00000269749, LINC02754, AHCYL1, TEKT4, MRPL15, ENSG00000283445, DPRXP4, ABCD4, SLC38A7, AMACR, CFHR1, TMEM131, SNORD12B, ENSG00000263862, IGKV1D-22, ACTBP1,
LINC00349, AC005288.1, GPR22, DNAAF10, PLEKHA7, ENSG00000280439, ASPDH, GLTC1, AC068700.1, KRTAP9-8, LOC100422013, DHTKD1, SYNPO, ENSG00000221042, FNDC1-AS1, AP001469.1, SETD6, DAND5, OR9L1P, EXOSC6, AC008764.7, DDX3P2, KRT18P58, TRIM22, ATP9A,
EDRF1-DT, FGFR3P3, ENSG00000270839, AC073389.3, ENPEP, RPS12P7, MIR4690, SLC44A1, RBISP4, ZNF446, RNU6-1040P, SPAST, ENSG00000218986, AL356740.3, ENSG00000280438, KDELR2, ENSG00000249216, LINC01973, AC008056.1, AC002128.2, AC009292.2, GNPAT, RN7SL492P, MRPS2, LOC100421658,
RYR3, ENSG00000269035, RNU6-323P, HIPK3, ENSG00000223575, ANKRD11, ENSG00000254273, AC007631.1, SF3B5, ENSG00000250642, RNU6-1111P, PGM5P2, AC130415.1, HDAC4-AS1, ICAM4, LOC105379388, TAF2, CD9, RPL7AP53, AC004825.2, MIAT, TRPA1, GRK6, ENSG00000227241, PRKCZ,
PLEKHA8, NIT2, ENSG00000282993, AC010969.1, AREL1, KRTAP20-4, PCCA, AC242022.1, NFXL1, OR5A1, SNORD112, ENSG00000279288, CST8, DNAJB2, KCNK2, ATRNL1, ENSG00000214669, LHX2, AC245014.1, ENSG00000279076, ENSG00000213904, AC061709.2, RPL36AP18, MIR200C, VAPB,
MRPL3, ENSG00000269151, C19orf84, ARHGAP6, WASL, MND1, LOC124901048, LINC01317, ENSG00000279405, HTN1, CTDSPL, ENSG00000258741, ENSG00000228848, AC113418.1, ANKRD30BL, HMGA2, ENSG00000261092, ZNF544, ENSG00000224136, P4HTM, AC068134.2, UNC93B1, INPP4A, LINC02472, PROC,
LINC03046, FO680682.1, AC091544.2, PLA2R1, NFKBIA, GREM1-AS1, PKP4, ZC3H12B, KRTAP19-1, LILRB1, EIF1AY, SYNE1-AS1, ENSG00000232875, ASF1B, RPSAP45, ENSG00000273155, HACD1, CR848007.1, RN7SL42P, ENSG00000272896, TRGC2, ENSG00000199691, AL589986.1, LINC01787, SNORA16B,
ATP6V1B2, PTGDR, IGF2BP3, ENSG00000224142, AC010997.2, ZNF518B, MTBP, RNY4P14, ENSG00000267395, SPRR2C, ICE2P2, AC012170.3, BTNL12P, ENSG00000228217, LEF1, ART5, LTK, LRRC34, ENSG00000270666, OR4A44P, AC108865.2, ENSG00000183308, CLDND2, MIR134, MRPL50P1,
VAT1, SCYL2, HOOK2, ENSG00000240412, ENSG00000250716, ENSG00000261416, LAIR1, RNY3P16, TRIM58, CCDC54, RNU6-1184P, AC020978.3, ENSG00000234060, CDH16, ENSG00000237810, CD2AP, BTN2A2, TWF2-DT, ZNF703, XRCC4, CPEB4, ENSG00000213149, RASAL1, ENSG00000256725, NAPGP1,
ENSG00000264689, LOC100128548, OCSTAMP, CAPN3, AL158211.1, ENSG00000277129, RN7SL55P, TRDJ2, AL159972.1, KCNJ3, FMO11P, LINC02900, RPL21P116, DUSP12, RPL7AP15, ENSG00000250247, EPB41L4A-AS3, CCNT2, TM4SF18-AS1, OR10AB1P, MIR6825, PRR18, ENSG00000231378, KLHL2, RNA5SP467,
KLK1, PALM3, ENSG00000242337, STON2, SPMIP8, CFAP126, MIR1258, MAPKBP1, LOC124902888, VASH1, TBX10, LOC102724479, MIR6771, LOC101928093, ENSG00000261647, ENSG00000279044, MYLK3, FZD9, ESPL1, LINC02323, GZMB, ERGIC1, AL583804.1, ENSG00000178636, LOC124900442,
LOC124902477, SLC25A6P3, LOC124903257, LOC613206, RNU6-810P, SNORD115-38, LOC100421330, AP001094.1, PRDX3P3, ZNF542P, RPL19P8, ENSG00000248475, LINC01364, SH3BP1, SPSB3, ENSG00000179979, ENSG00000267360, MAS1LP1, ZC3H12D, KDM1A, AP003086.1, AC026741.1, AP001208.1, RNU6-169P, AL096799.1,
LINC00517, SRI, U95743.1, NR2C1, PKDCC, KRTAP24-1, CISD2, SLC16A4, RNU6-784P, GOLPH3L, ENSG00000228288, LINC03223, OR6M1, RAC1P9, RN7SL423P, PLK3, ENSG00000233111, ADRA2A, MT-TP, TSSK5P, MIR99B, KRTAP2-5P, TRPV4, LOC124906382, LINC01856,
KCNK18, MYL3, RNU6-880P, ASCC2, LINC01547, ENSG00000269842, STK36, BECN2, AC008083.2, MTND1P18, CUL5, ATAD2, AL157786.1, MRAP2, KIF1A, MTMR6, ENSG00000259580, ENSG00000266236, RNU6-31P, PDYN-AS1, LOC124900192, CHM, ENSG00000235095, KBTBD6, ENSG00000223478,
SPTLC1, RPL34P10, SBDSP1, ST20-MTHFS, ENSG00000204860, EXOC7, GGH, ENSG00000259929, AC022367.1, AL356259.1, AC004257.1, CSHL1, AL138900.1, NT5C, ENSG00000226949, ENSG00000253924, AC009754.1, LINC01460, ENSG00000262920, ENSG00000258485, KCNAB1-AS1, ENSG00000276528, CPNE5, AL122035.2, VPS33B-DT

Factor: AR (androgen receptor)
